Gene set: PMC6547541-13059 2019 1713 MOESM2 ESM.xlsx-PageRank DN-Unnamed 58
Species: Homo sapiens
Database: Enrichr library Rummagene signatures
Study: PMC6547541
Set type: gene sets mined from supplementary tables of open-access papers
Resource: https://rummagene.com/

Labelled down (88):
- FZD5 (frizzled class receptor 5)
- GTF2H4 (general transcription factor IIH subunit 4)
- HCFC1 (host cell factor C1)
- IRAK1 (interleukin 1 receptor associated kinase 1)
- MAP2K3 (mitogen-activated protein kinase kinase 3)
- MECP2 (methyl-CpG binding protein 2)
- MNAT1 (MNAT1 component of CDK activating kinase)
- MNDA (myeloid cell nuclear differentiation antigen)
- MRTFA (myocardin related transcription factor A)
- MRTFB (myocardin related transcription factor B)
- MTA1 (metastasis associated 1)
- MTA2 (metastasis associated 1 family member 2)
- NFIA (nuclear factor I A)
- NFKB2 (nuclear factor kappa B subunit 2)
- NFKBIB (NFKB inhibitor beta)
- NFKBIL1 (NFKB inhibitor like 1)
- NKX6-1 (NK6 homeobox 1)
- NME1-NME2 (NME1-NME2 readthrough)
- NME2 (NME/NM23 nucleoside diphosphate kinase 2)
- NME2P1 (NME2 pseudogene 1)
- NPAS2 (neuronal PAS domain protein 2)
- NPNT (nephronectin)
- NR2F6 (nuclear receptor subfamily 2 group F member 6)
- ONECUT1 (one cut homeobox 1)
- OTUD7B (OTU deubiquitinase 7B)
- OVOL1 (ovo like transcriptional repressor 1)
- P2RY1 (purinergic receptor P2Y1)
- PARP10 (poly(ADP-ribose) polymerase family member 10)
- PAWR (pro-apoptotic WT1 regulator)
- PBX1 (PBX homeobox 1)
- PIM1 (Pim-1 proto-oncogene, serine/threonine kinase)
- PPRC1 (PPARG related coactivator 1)
- PRDM16 (PR/SET domain 16)
- PSMB10 (proteasome 20S subunit beta 10)
- PTK2B (protein tyrosine kinase 2 beta)
- PTPN22 (protein tyrosine phosphatase non-receptor type 22)
- PYHIN1 (pyrin and HIN domain family member 1)
- RAF1 (Raf-1 proto-oncogene, serine/threonine kinase)
- RB1CC1 (RB1 inducible coiled-coil 1)
- RNF40 (ring finger protein 40)
- RPL39 (ribosomal protein L39)
- RPL9 (ribosomal protein L9)
- RTF1 (RTF1 homolog, Paf1/RNA polymerase II complex component)
- SATB1 (SATB homeobox 1)
- SCAP (SREBF chaperone)
- SCRT2 (scratch family transcriptional repressor 2)
- SEC16B (SEC16 homolog B, endoplasmic reticulum export factor)
- SETD1B (SET domain containing 1B, histone lysine methyltransferase)
- SETD7 (SET domain containing 7, histone lysine methyltransferase)
- SIX3 (SIX homeobox 3)
- SMAD1 (SMAD family member 1)
- SMAD6 (SMAD family member 6)
- SMARCA2 (SWI/SNF related BAF chromatin remodeling complex subunit ATPase 2)
- SMARCD3 (SWI/SNF related BAF chromatin remodeling complex subunit D3)
- SMG5 (SMG5 nonsense mediated mRNA decay factor)
- SMO (smoothened, frizzled class receptor)
- SMYD3 (SET and MYND domain containing 3)
- SRCAP (Snf2 related CREBBP activator protein)
- SRPK1 (SRSF protein kinase 1)
- SSB (small RNA binding exonuclease protection factor La)
- STK16 (serine/threonine kinase 16)
- STRAP (serine/threonine kinase receptor associated protein)
- SUPT5H (SPT5 homolog, DSIF elongation factor subunit)
- TADA3 (transcriptional adaptor 3)
- TAF8 (TATA-box binding protein associated factor 8)
- TCF3 (transcription factor 3)
- TFE3 (transcription factor binding to IGHM enhancer 3)
- TFPT (TCF3 fusion partner)
- THRAP3 (thyroid hormone receptor associated protein 3)
- TNFSF13 (TNF superfamily member 13)
- TNIP2 (TNFAIP3 interacting protein 2)
- TOB2 (transducer of ERBB2, 2)
- TOP1 (DNA topoisomerase I)
- TP53INP1 (tumor protein p53 inducible nuclear protein 1)
- TRADD (TNFRSF1A associated via death domain)
- TRAF7 (TNF receptor associated factor 7)
- TRIM24 (tripartite motif containing 24)
- USP16 (ubiquitin specific peptidase 16)
- VTN (vitronectin)
- YAP1 (Yes1 associated transcriptional regulator)
- ZBTB16 (zinc finger and BTB domain containing 16)
- ZNF107 (zinc finger protein 107)
- ZNF208 (zinc finger protein 208)
- ZNF362 (zinc finger protein 362)
- ZNF710 (zinc finger protein 710)
- ZNF729 (zinc finger protein 729)
- ZNF91 (zinc finger protein 91)
- ZNF99 (zinc finger protein 99)
